Kinase: BUB1 (BUB1 mitotic checkpoint serine/threonine kinase)
Organism: Homo sapiens
Source: PTMsigDB
Category: kinase substrate sites curated by PhosphoSitePlus

Substrates and sites (5):
- BUB1 (BUB1 mitotic checkpoint serine/threonine kinase): T589; S563; S510; S667; S969; T960; T148; T552; T213; S419; S679; T173; S454; S511; S618; S176; S752; S525; S198
- BUB3 (BUB3 mitotic checkpoint protein): S19
- CDC20 (cell division cycle 20): S72; S41; S161; S153; S92; T157
- P0C0S8: T120
- STAT3 (signal transducer and activator of transcription 3): S727
